microRNA set: positive regulation of prostaglandin secretion (GO:0032308)
Species: Mus musculus
Database: miEAA, GO Annotations indirect mature

microRNAs (15):
mmu-miR-216b-5p, mmu-miR-1199-5p, mmu-miR-122-5p, mmu-miR-181a-5p, mmu-miR-362-3p, mmu-miR-26a-5p, mmu-miR-1195, mmu-miR-5135, mmu-miR-105, mmu-miR-3089-5p, mmu-miR-24-3p, mmu-miR-136-5p, mmu-miR-149-5p, mmu-miR-329-3p, mmu-miR-1896
